Organism: Mus musculus
Source: Gene Ontology annotations
Aspect: biological process
Evidence codes: IDA direct assay; IEA electronic annotation; IGI genetic interaction; IMP mutant phenotype; TAS traceable author statement

Genes annotated directly (18):
- Plk4 (polo like kinase 4): involved in, IMP PMID:17891141
- Senp2 (SUMO/sentrin specific peptidase 2): acts upstream of or within, IMP PMID:19090619
- Itgav (integrin alpha V): involved in, TAS PMID:19228596
- Mdfi (MyoD family inhibitor): acts upstream of or within, IMP (occurs in extraembryonic component) PMID:9799236
- Gjb5 (gap junction protein, beta 5): acts upstream of or within, IMP PMID:24866916
- Snai1 (snail family zinc finger 1): acts upstream of or within, IDA PMID:9676199
- Cts8 (cathepsin 8): acts upstream of or within, IMP (occurs in extraembryonic component) PMID:18776147; IMP (results in acquisition of features of trophoblast giant cell) PMID:18776147
- Cts7 (cathepsin 7): acts upstream of or within, IMP (results in acquisition of features of trophoblast giant cell) PMID:18776147
- Plg (plasminogen): acts upstream of or within, IMP (occurs in extraembryonic component) PMID:12900459
- Prdm1 (PR domain containing 1, with ZNF domain): acts upstream of or within, IMP (occurs in extraembryonic component) PMID:22987638
- Hand1 (heart and neural crest derivatives expressed 1): acts upstream of or within, IDA PMID:23911935 | involved in, IMP PMID:10611232; IMP PMID:16759287; IMP PMID:17891141
- E2f7 (E2F transcription factor 7): involved in, IMP PMID:23064266; IEA
- Hectd1 (HECT domain E3 ubiquitin protein ligase 1): acts upstream of or within, IMP (occurs in chorioallantoic placenta) PMID:24855001
- Lif (leukemia inhibitory factor): acts upstream of or within, IGI with Socs3 (occurs in extraembryonic component) PMID:16258063
- Nr2f2 (nuclear receptor subfamily 2, group F, member 2): acts upstream of or within, IMP PMID:17404209
- Sox15 (SRY (sex determining region Y)-box 15): involved in, IMP PMID:16759287
- Erf (Ets2 repressor factor): acts upstream of or within, IMP PMID:17502352
- E2f8 (E2F transcription factor 8): involved in, IMP PMID:23064266; IEA

GO term: trophoblast giant cell differentiation
The process in which a relatively unspecialized cell acquires specialized features of a trophoblast giant cell of the placenta. Trophoblast giant cells are the cell of the placenta that line the maternal decidua.
Identifier: GO:0060707
Parent terms: is a cell differentiation involved in embryonic placenta development
